Organism: Mus musculus
Source: miEAA, miRTarBase mature

microRNAs (1):
mmu-miR-324-3p

microRNA set: Chd4
